Set: MP_ENHANCED_LONG_TERM_POTENTIATION
Species: Mus musculus
Database: MSigDB 2026.2.Mm, Mammalian Phenotype Ontology
Description: greater than the normal persistent robust synaptic response induced by synchronous stimulation of pre- and postsynaptic cells
Exact source: MP:0003008

Members (68):
- Adap1 (ArfGAP with dual PH domains 1)
- Adgrb1 (adhesion G protein-coupled receptor B1)
- Aff2 (AF4/FMR2 family, member 2)
- Akap5 (A kinase anchor protein 5)
- Ap3m2 (adaptor-related protein complex 3, mu 2 subunit)
- Arc (activity regulated cytoskeletal-associated protein)
- Arhgef9 (CDC42 guanine nucleotide exchange factor 9)
- Atad1 (ATPase family, AAA domain containing 1)
- Baiap2 (brain-specific angiogenesis inhibitor 1-associated protein 2)
- Btbd9 (BTB domain containing 9)
- C3 (complement component 3)
- Cacnb3 (calcium channel, voltage-dependent, beta 3 subunit)
- Camk2a (calcium/calmodulin-dependent protein kinase II alpha)
- Car1
- Ccr7 (C-C motif chemokine receptor 7)
- Cd247 (CD247 antigen)
- Cdh2 (cadherin 2)
- Chrd (chordin)
- Chrna2 (cholinergic receptor nicotinic alpha 2 subunit)
- Clstn1 (calsyntenin 1)
- Cnr1 (cannabinoid receptor 1)
- Dgcr8 (DGCR8, microprocessor complex subunit)
- Dlg4 (discs large MAGUK scaffold protein 4)
- Eif4g1 (eukaryotic translation initiation factor 4, gamma 1)
- Fmr1 (fragile X messenger ribonucleoprotein 1)
- Gal (galanin and GMAP prepropeptide)
- Gfap (glial fibrillary acidic protein)
- Gria2 (glutamate receptor, ionotropic, AMPA2 (alpha 2))
- Grik1 (glutamate receptor, ionotropic, kainate 1)
- Grin2b (glutamate receptor, ionotropic, NMDA2B (epsilon 2))
- Hdac2 (histone deacetylase 2)
- Icam5 (intercellular adhesion molecule 5, telencephalin)
- Itpka (inositol 1,4,5-trisphosphate 3-kinase A)
- Kcnab1 (potassium voltage-gated channel, shaker-related subfamily, beta member 1)
- Kcnip3 (Kv channel interacting protein 3, calsenilin)
- Kif3b (kinesin family member 3B)
- Lama2 (laminin, alpha 2)
- Lrfn2 (leucine rich repeat and fibronectin type III domain containing 2)
- Man2b1 (mannosidase 2, alpha B1)
- Mas1 (MAS1 proto-oncogene, G protein-coupled receptor)
- Mmp9 (matrix metallopeptidase 9)
- Nbea (neurobeachin)
- Ncf1 (neutrophil cytosolic factor 1)
- Nell2 (NEL-like 2)
- Nhlrc1 (NHL repeat containing 1)
- Nrg1 (neuregulin 1)
- Nrgn (neurogranin)
- Oprl1 (opioid receptor-like 1)
- Pde4b (phosphodiesterase 4B, cAMP specific)
- Ptn (pleiotrophin)
- Ptprd (protein tyrosine phosphatase receptor type D)
- Ptprt (protein tyrosine phosphatase receptor type T)
- Ptprz1 (protein tyrosine phosphatase receptor type Z, polypeptide 1)
- Rgs14 (regulator of G-protein signaling 14)
- Rin1 (Ras and Rab interactor 1)
- Rnf19a (ring finger protein 19A)
- Ryr3 (ryanodine receptor 3)
- Shank2 (SH3 and multiple ankyrin repeat domains 2)
- Slc18a2 (solute carrier family 18 (vesicular monoamine), member 2)
- Slc6a2 (solute carrier family 6 (neurotransmitter transporter, noradrenalin), member 2)
- Slc6a3 (solute carrier family 6 (neurotransmitter transporter, dopamine), member 3)
- Slc8a2 (solute carrier family 8 (sodium/calcium exchanger), member 2)
- Slitrk4 (SLIT and NTRK-like family, member 4)
- Tcf4 (transcription factor 4)
- Tmod2 (tropomodulin 2)
- Tsc2 (TSC complex subunit 2)
- Tyrobp (TYRO protein tyrosine kinase binding protein)
- Wasf1 (WASP family, member 1)
